TGF-B Signaling in Thyroid Cells for Epithelial-Mesenchymal Transition
Homo sapiens, miEAA, miRPathDB WikiPathways mature

microRNAs (48):
- hsa-miR-124-3p
- hsa-miR-1244
- hsa-miR-125a-5p
- hsa-miR-128-3p
- hsa-miR-138-5p
- hsa-miR-143-3p
- hsa-miR-145-5p
- hsa-miR-146a-5p
- hsa-miR-155-5p
- hsa-miR-15b-5p
- hsa-miR-182-5p
- hsa-miR-188-5p
- hsa-miR-18a-5p
- hsa-miR-196b-5p
- hsa-miR-199a-5p
- hsa-miR-19a-3p
- hsa-miR-200a-3p
- hsa-miR-200b-3p
- hsa-miR-203a-3p
- hsa-miR-204-5p
- hsa-miR-205-5p
- hsa-miR-206
- hsa-miR-22-3p
- hsa-miR-224-5p
- hsa-miR-27a-3p
- hsa-miR-29b-1-5p
- hsa-miR-30a-5p
- hsa-miR-30c-5p
- hsa-miR-323a-3p
- hsa-miR-34a-5p
- hsa-miR-34c-5p
- hsa-miR-378a-3p
- hsa-miR-381-3p
- hsa-miR-422a
- hsa-miR-451a
- hsa-miR-4689
- hsa-miR-486-5p
- hsa-miR-494-3p
- hsa-miR-506-3p
- hsa-miR-550a-3p
- hsa-miR-5701
- hsa-miR-574-3p
- hsa-miR-590-5p
- hsa-miR-6072
- hsa-miR-6891-3p
- hsa-miR-708-5p
- hsa-miR-888-5p
- hsa-miR-9-3p
